# GOBP_POSITIVE_REGULATION_OF_GLUCOSE_METABOLIC_PROCESS

Organism: Homo sapiens
Source: MSigDB 2026.2.Hs, GO biological process

positive regulation of glucose metabolic process

Members (41):
ADCY10, AKT1, AKT2, ARPP19, CREB1, CRY1, CTDSPL2, DDB1, DGAT2, DYRK2, EPM2AIP1, FOXO1, GCG, GCK, GPLD1, IGF1, IGF2, INS, INSR, IRS1, IRS2, MIR103A1, MIR107, NNMT, PHKA1,
PHKG2, PMAIP1, PPARGC1A, PPP1CA, PPP1R3B, PPP1R3E, PRKACA, PRKAG1, PRKAG2, PRKAG3, PTH, PTPN2, SIRT1, SIRT7, SLC45A3, SORBS1

Exact source: GO:0010907
